JHOS-2
Homo sapiens, Harmonizome dataset COSMIC Cell Line Gene CNV Profiles

A immortal human ovary-derived fibroblast cell line cell that has the characteristics: Ovary serous adenocarcinoma. Said CA125, CA15-3 producing. (Cell Line Ontology, CLO_0051440)

Set type: cell line
Association: gene-cell line associations by copy number variation of gene across cell lines
Measurement: copy number variation by microarray

Low copy number (35):
- SLC24A2 (solute carrier family 24 member 2)
- MIR4473 (microRNA 4473)
- MLLT3 (MLLT3 super elongation complex subunit)
- MIR4474 (microRNA 4474)
- MIR491 (microRNA 491)
- SNORA30 (small nucleolar RNA, H/ACA box 30)
- LOC100506422
- SPAG11B (sperm associated antigen 11B)
- DEFB4B (defensin beta 4B)
- DEFB106A (defensin beta 106A)
- DEFB104B (defensin beta 104B)
- TUSC1 (tumor suppressor candidate 1)
- DEFB103A (defensin beta 103A)
- FOCAD (focadhesin)
- HACD4 (3-hydroxyacyl-CoA dehydratase 4)
- IFNB1 (interferon beta 1)
- IFNW1 (interferon omega 1)
- IZUMO3 (IZUMO family member 3)
- IFNA21 (interferon alpha 21)
- IFNA4 (interferon alpha 4)
- IFNA17 (interferon alpha 17)
- IFNA16 (interferon alpha 16)
- IFNA10 (interferon alpha 10)
- IFNA7 (interferon alpha 7)
- IFNA14 (interferon alpha 14)
- IFNA22P (interferon alpha 22, pseudogene)
- IFNA5 (interferon alpha 5)
- ELAVL2 (ELAV like RNA binding protein 2)
- KLHL9 (kelch like family member 9)
- IFNA6 (interferon alpha 6)
- IFNA13 (interferon alpha 13)
- IFNA2 (interferon alpha 2)
- IFNA8 (interferon alpha 8)
- IFNA1 (interferon alpha 1)
- IFNE (interferon epsilon)
